GO term: dihydroorotase activity
Species: Canis lupus familiaris
Database: Gene Ontology annotations
Description: Catalysis of the reaction: (S)-dihydroorotate + H2O = N-carbamoyl-L-aspartate + H+.
Identifier: GO:0004151
Parent terms: is a hydrolase activity, acting on carbon-nitrogen (but not peptide) bonds, in cyclic amides
Aspect: molecular function
Evidence codes: IBA biological aspect of ancestor; IEA electronic annotation

Genes annotated directly (1):
- CAD (carbamoyl-phosphate synthetase 2, aspartate transcarbamylase, and dihydroorotase): enables, IEA; IBA
